Organism: Homo sapiens
Source: Harmonizome dataset HMDB Metabolites of Enzymes
Set type: metabolite
Association: protein-metabolite associations by manual literature curation
Measurement: association by literature curation

Genes (34):
- APOA1 (apolipoprotein A1)
- APOA4 (apolipoprotein A4)
- APOA5 (apolipoprotein A5)
- APOB (apolipoprotein B)
- APOC3 (apolipoprotein C3)
- APOE (apolipoprotein E)
- CD36 (CD36 molecule (CD36 blood group))
- CEL (carboxyl ester lipase)
- CES1 (carboxylesterase 1)
- CETP (cholesteryl ester transfer protein)
- CPT1A (carnitine palmitoyltransferase 1A)
- CPT1B (carnitine palmitoyltransferase 1B)
- CPT2 (carnitine palmitoyltransferase 2)
- DGAT1 (diacylglycerol O-acyltransferase 1)
- DGAT2 (diacylglycerol O-acyltransferase 2)
- LIPA (lipase A, lysosomal acid type)
- LIPC (lipase C, hepatic type)
- LIPE (lipase E, hormone sensitive type)
- LIPF (lipase F, gastric type)
- LIPG (lipase G, endothelial type)
- LPL (lipoprotein lipase)
- MGLL (monoglyceride lipase)
- MOGAT1 (monoacylglycerol O-acyltransferase 1)
- MOGAT2 (monoacylglycerol O-acyltransferase 2)
- MOGAT3 (monoacylglycerol O-acyltransferase 3)
- MTTP (microsomal triglyceride transfer protein)
- P4HB (prolyl 4-hydroxylase subunit beta)
- PLB1 (phospholipase B1)
- PNLIP (pancreatic lipase)
- PNLIPRP1 (pancreatic lipase related protein 1)
- PNLIPRP2 (pancreatic lipase related protein 2 (gene/pseudogene))
- PNPLA3 (patatin like domain 3, 1-acylglycerol-3-phosphate O-acyltransferase)
- PNPLA4 (patatin like domain 4, phospholipase and triacylglycerol lipase)
- SLC27A1 (solute carrier family 27 member 1)

Gene set: TG(22:2(13Z,16Z)/24:1(15Z)/20:5(5Z,8Z,11Z,14Z,17Z))
Link: http://www.hmdb.ca/metabolites/HMDB54487
